Organism: Homo sapiens
Source: Harmonizome dataset TargetScan Predicted Nonconserved microRNA Targets
Set type: microRNA
Association: target gene-microRNA associations predicted using nonconserved miRNA seed sequences
Measurement: association by computational motif search

Genes (259):
RAD51B ATP1A2 MTMR2 SVOPL DPPA4 MDM2 ZNF582 COL4A2 SDE2 OR5B12 TFPI2 PPP4R1 IL18RAP KCTD6 ACKR4 CXCL11 BEX4 CCDC88A DNM3 RBM46 KCNJ1 RMDN2 C18orf63 MTO1 MCTP2
TLCD2 PDGFRA PTK2 TTBK2 TMLHE G0S2 DNAJC18 FAM114A2 MAP7D3 OXTR ZNF236 RAB30 CLEC5A TTC31 ZSCAN22 ARHGEF19 TSTD2 FAM76A CFAP300 METTL4 ZFP3 DPP3 GINS1 PLPPR4 OGN
AKR1C3 PDXDC1 MME ZNF606 HLA-E HBEGF CDCP2 SLC6A16 CSTB GGPS1 RBP1 SEC14L5 GFI1B ZNF211 PLEKHG2 FOXL2 ESRP1 SMAP1 TUBGCP5 CYP2U1 GSDMD CTSL PANK1 BMP8B RIOK2
EHD4 IFNAR2 DNMT3B RIMOC1 IL40 NHLRC2 GAREM1 PEX5 TMF1 CTF1 MRPL42 SMAD9 DYNC1LI2 ELOA CFTR TMEM268 FIGN ABI1 ZMAT2 NRARP TGFBR1 FAM216B C8orf34 MRAP2 MASP1
TMEM165 SYS1 ARL4A GAREM2 CDC37 GPX3 GABRA3 GNAT1 CHMP5 ZBTB35 RSPO4 ZNF208 MEAF6 CCDC126 MAP4K5 RBM12B HSPA4L ERCC6 PREB DNALI1 ARPC5L ATXN7L1 INMT ZRANB2 MKX
GABRB1 FLI1 SGPP1 TBC1D8 IDH3A NIBAN1 ZXDB PROP1 GPD1 UTP25 CDC25C DLG3 PRKN UTP4 SIM2 LINC01588 TMEM132E-DT ABT1 LRRC58 GID8 NECTIN2 TEX2 SNTB2 KLHL9 RAD18
GPR55 CD226 ABCB4 CAPZA2 CHUK GALNT15 PATJ KIF5A CHD6 MON1B RARB ARG2 GHRHR WDR20 ERICH3 TMEM35B CNBP C7 KIR2DS2 DYDC2 ABCC1 PIPOX LUZP4 KIR2DS4 MAGI1
AGPAT5 NME9 MMS19 SLC5A5 MRPL17 VRTN MCEMP1 MIS18A STX18 KIF5B CHST14 FZD7 CALU BHLHE41 CACNG3 ENPP4 ABCC2 MRPS18C NMUR1 ANKRD23 ZNF365 DNASE2 ABHD3 PEX11B SFMBT1
ACOX3 ZCCHC2 NUDT8 L3MBTL1 RNF41 CHMP4A SH3BP2 MS4A1 MINDY2 RSKR THAP11 NAALADL2 EXOG UFL1 CTXN2 CDK19 TRIM39 RLIG1 MYO7A C17orf58 PNMA2 TMC7 ADM5 CYP4A11 GCOM1
CLEC14A XRCC6 POLR2M ANKRD29 CLEC4E TANGO6 ZDHHC11 HCN1 PRKAG2 FUCA1 CDRT15P3 SLC5A6 ENAM LINC03124 LRRC10 FZD4 IL18BP SHFL CR1 SPRY3 STAM2 ABCG4 GPD2 ZNF473 TIMP3
PABPN1 RIBC1 LPP TRPA1 SF3A3 MYL1 ACP1 GCFC2 BCL2L2-PABPN1

Set: hsa-miR-379
microRNA 379. microRNAs (miRNAs) are short (20-24 nt) non-coding RNAs that are involved in post-transcriptional regulation of gene expression in multicellular organisms by affecting both the stability and translation of mRNAs. miRNAs are transcribed by RNA polymerase II as part of capped and polyadenylated primary transcripts (pri-miRNAs) that can be either protein-coding or non-coding. The primary transcript is cleaved by the Drosha ribonuclease III enzyme to produce an approximately 70-nt stem-loop precursor miRNA (pre-miRNA), which is further cleaved by the cytoplasmic Dicer ribonuclease to generate the mature miRNA and antisense miRNA star (miRNA*) products. The mature miRNA is incorporated into a RNA-induced silencing complex (RISC), which recognizes target mRNAs through imperfect base pairing with the miRNA and most commonly results in translational inhibition or destabilization of the target mRNA. The RefSeq represents the predicted microRNA stem-loop. [provided by RefSeq, Sep 2009] (NCBI Entrez Gene Database, 494328)
Link: http://www.targetscan.org/cgi-bin/targetscan/vert_70/targetscan.cgi?mirg=hsa-miR-379
